Organism: Homo sapiens
Source: Harmonizome dataset Pathway Commons Protein-Protein Interactions
Set type: interacting protein
Association: protein-protein associations from low-throughput or high-throughput protein-protein interaction data
Measurement: association by data aggregation

Genes (19):
ACTC1, AGT, ANK1, BLOC1S6, CA2, CA4, CANX, CDKN2A, CLU, CSNK1A1, EPB41, EPB42, HBA2, LYN, PTPN1, PTPN11, RHAG, SLC4A1AP, SYK

Gene set: SLC4A1
solute carrier family 4 (anion exchanger), member 1 (Diego blood group). The protein encoded by this gene is part of the anion exchanger (AE) family and is expressed in the erythrocyte plasma membrane, where it functions as a chloride/bicarbonate exchanger involved in carbon dioxide transport from tissues to lungs. The protein comprises two domains that are structurally and functionally distinct. The N-terminal 40kDa domain is located in the cytoplasm and acts as an attachment site for the red cell skeleton by binding ankyrin. The glycosylated C-terminal membrane-associated domain contains 12-14 membrane spanning segments and carries out the stilbene disulphonate-sensitive exchange transport of anions. The cytoplasmic tail at the extreme C-terminus of the membrane domain binds carbonic anhydrase II. The encoded protein associates with the red cell membrane protein glycophorin A and this association promotes the correct folding and translocation of the exchanger. This protein is predominantly dimeric but forms tetramers in the presence of ankyrin. Many mutations in this gene are known in man, and these mutations can lead to two types of disease: destabilization of red cell membrane leading to hereditary spherocytosis, and defective kidney acid secretion leading to distal renal tubular acidosis. Other mutations that do not give rise to disease result in novel blood group antigens, which form the Diego blood group system. Southeast Asian ovalocytosis (SAO, Melanesian ovalocytosis) results from the heterozygous presence of a deletion in the encoded protein and is common in areas where Plasmodium falciparum malaria is endemic. One null mutation in this gene is known, resulting in very severe anemia and nephrocalcinosis. [provided by RefSeq, Jul 2008] (NCBI Entrez Gene Database, 6521)
Link: http://www.ncbi.nlm.nih.gov/gene/6521
